Gene list: PMC2733244__F2
Species: Homo sapiens
Database: Harmonizome dataset PFOCR Pathway Figure Associations 2023
Description: Bridging the gap between high-throughput genetic and transcriptional data reveals cellular pathways responding to alpha-synuclein toxicity (Pathway Figure Optical Character Recognition, )
Study: PMC2733244
Link: https://pfocr.wikipathways.org/figures/PMC2733244__F2.html
Set type: pathway

Genes (9):
- CLN3 (CLN3 lysosomal/endosomal transmembrane protein, battenin)
- FAR1 (fatty acyl-CoA reductase 1)
- RAD17 (RAD17 checkpoint clamp loader component)
- RFC2 (replication factor C subunit 2)
- RFC3 (replication factor C subunit 3)
- RFC4 (replication factor C subunit 4)
- RFC5 (replication factor C subunit 5)
- RFX1 (regulatory factor X1)
- XBP1 (X-box binding protein 1)
